Factor: ZNF383 (zinc finger protein 383)
Species: Homo sapiens
Database: ChIP-Atlas target genes
Method: ChIP-seq peaks within 1 kb of the transcription start site, averaged over public experiments; at most 1,000 genes are listed

Genes ranked by mean peak score (707):
MTRNR2L2 NPAS4 MTRNR2L8 XKR7 IQSEC3 TMEM60 PHTF2 CELSR3 HTR5A PLEKHM3 LHFPL5 CCNB1 MED23 L1CAM RAB37 H4C12 ABCC6 IPO4 RABGGTA ADM STX16 USPL1 HMGB1 HEATR5A POLR3E
HNRNPD CEP170B PEX3 ADAT2 ACYP2 PBLD HNRNPH3 NAA20 COMMD2 RAB5IF DDX1 CHGB MRPL45 GLRA1 EXOC2 PSMD3 RANBP3 ERLEC1 ASB3 ALKBH3 CTNNB1 KANSL3 EIF2D MTF2 STX18
SNRPB2 GSTA4 SNX17 EIF2B4 DHRS4L2 AP3S2 H4C15 H4C14 WDR36 ASB6 NME1-NME2 NME1 NUF2 BRMS1L ANKRD36 TBC1D19 NDUFAB1 FAM177A1 RTEL1 DPY19L4 BARHL1 SRRM3 DYNLT2 ERMARD DCP1A
CPLX2 DTD2 NDUFAF1 KAT5 ZCCHC4 RUSF1 MRPL39 LRRC59 CWC25 NEURL2 CTSA RIOK1 PRMT5 CAGE1 THOC3 SCNN1G MOB4 FAAH TAF3 ZNF292 SPAG16 RPS15 MARCHF7 DSTYK ATG16L1
WDR74 LUC7L H4C3 GINS1 RPP21 DDX18 DHRS4 RPS3A HBS1L CDK5RAP1 TMEM242 SF3A3 INTS12 GSTCD RNASEH1 FITM2 ADRA1D RAD50 EIF4A3 CASC3 C16orf46 ATRN RWDD1 MRPL21 IGHMBP2
ZNF165 GAB2 COPS8 WDR11 SNAP47 JMJD4 ANKRD36C COPS7B TSPAN10 REXO4 NPLOC4 WASHC2C ST3GAL2 SMIM13 HEMK2 MFAP3 FAM114A2 SNRPB SLC39A3 PSMD12 POLR2J3 NUP153 FAM227B DTWD1 HEATR1
AGK RPL27 PEX39 ZNHIT6 NDUFS7 TCFL5 PPARD IRF9 COMMD1 CCT4 TRIP4 STEAP1 SCFD1 CPPED1 CMTR1 SNRPE SLC45A4 RBBP5 NDUFS3 KBTBD4 FANCD2 RPS29 C10orf88 ZNF337 YTHDC1
NRL MRPL53 MIPOL1 DDX19B DCTN1 DCAF11 TMEM186 PMM2 FOCAD CCNC YARS1 TBC1D32 S100PBP PSMD7 MRPS18C MDM4 HELQ GTF2H3 EIF2B1 ZBTB45 TMA16 MCOLN1 ANAPC1 TM2D3 THTPA
NOL7 NOL11 ATAD2B BRF2 PARK7 EIF3G DCAF10 WFDC3 SLC25A21 MSL2 DNTTIP1 CCDC150 ARL6IP1 ZMPSTE24 ZFP1 TMEM230 SCAND1 ZNF461 ZNF133 TRAPPC6B RBM45 NDUFAF5 NAT10 MRPS31 MRPL52
MNAT1 KLHL12 FAM110A ESF1 ADK TBL3 RHOT2 FRG1 STAM2 SPATC1L RBKS MDP1 HIRIP3 DYNC2I1 BABAM2 TTC32 PRR19 PAFAH1B3 ERCC5 ALG9 ZNF26 ZNF212 LRRFIP2 LAMTOR5 HM13
GSPT1 FCF1 AREL1 UBR2 TM9SF1 THUMPD1 RPS7 PET117 MRPL3 LOC100287896 LIPT2 KAT14 ZNF484 RGPD8 RGPD6 RGPD5 OPA1 NBPF1 TMEM18 TEFM LSM2 FANCA EPM2A DDX19A CYCS
ABI2 ZSCAN16 WDR4 PYURF PIGY HERC3 DNTTIP2 DLD AGPS PMS1 ORMDL1 PCBD2 LSR KAT7 DRG2 CRLS1 ZC3H6 SLC44A1 PCIF1 NPPB ITGB3BP EFCAB7 BIRC5 SUPT7L SLC4A1AP
SF3B6 FAM228B DHRS4L1 C2CD5 ZSCAN12 TMEM101 RANBP2 NFAT5 NCOA3 HDDC2 GDAP1L1 FAM3C EIF3CL EIF3C RPS6 NDUFB5 MRPL47 MIA3 LRRC47 LATS1 EIF2B3 CRBN UBFD1 PARL GTF3C3
GEMIN2 EARS2 CCR7 ALG1 ZSCAN26 TMX1 NDUFA10 MRPS23 IFT52 HACE1 FAM47E-STBD1 FAM47E COQ9 CIAPIN1 ZNF391 YKT6 VTA1 UGGT1 TRMT10C TOMM6 PSMF1 PDRG1 NMBR CEP120 CDK19
UCHL5 TMC7 SCNM1 RO60 PSME3 PIGBOS1 PIGB NFU1 LYSMD1 IST1 EXD1 CHP1 CCNL1 ZNF286A RPL38 PMS2 GCFC2 ATR AIMP2 VMP1 VIL1 TIGD6 PTRH2 MTIF2 METTL9
LDHA ITFG2 HMGXB3 DCLRE1B COA1 BCL2L2-PABPN1 BCL2L2 AP4B1 ZNF846 UTP3 IFT56 SSBP1 MRPL19 MBD1 MAP1LC3B GINS3 FBXO31 IFT38 ANKRD52 TSN RBM14-RBM4 RBM14 PAFAH2 NOP9 NKIRAS2
DNAH7 DHRS1 CSTF1 CCDC28A AURKA ANKRD36B UCKL1 TIGD1 RRN3 KCTD5 EIF4E2 C6orf89 TTPAL TMCO1 TCTN3 SLC30A5 SELENOI RNF19A EFTUD2 CTSL COG6 CDC27 DNAAF19 ADGRF3 HDAC4
C2orf69 BUD13 ATXN1L RAD23A MRTFB LINS1 DYNC2LI1 ASB7 ZNF843 XRN2 STAT3 SRP54 NGDN AIP UBE2Z SLC35A3 FER FBXO33 AATF SRSF1 SH3GLB1 RETSAT P4HA1 MRPL38 KRR1
HMGCS1 FANCL CMTR2 ZNF268 RPS14 RAE1 NMRAL1 IPO13 IMPDH2 HMOX2 HARS2 HARS1 ERCC1 CELF1 AAR2 ZNF219 VPS33A UBL5 TYW3 TRPC4AP RPS20 POLR3F PNO1 NDUFB7 MFF
HECTD1 DZANK1 CRYZ CRNKL1 CFAP61 ZNF300 USP42 TMEM182 SAMD4B PPP1R3D PKP4 PARP2 MRPS26 SLC67A2 FAM217B EDEM2 CDC73 CCDC59 SRP68 PYROXD2 NABP1 MOB3A KCTD13 IZUMO4 CLP1
BIRC6 ASNSD1 ASDURF SIRT5 PDAP1 OAZ3 MRPL9 LOC101928764 GGT7 CIAO3 BUD31 USP14 TTC14 TRIM46 TRAPPC12 RPS10-NUDT3 RPS10 PPIL1 NUP54 MZT2A MRPS15 KRTCAP2 IFNAR1 IER3IP1 DDX41
CWC22 ATAT1 ARPC1A TCAIM PNPT1 NDUFB3 MFSD1 MBIP HYCC2 ENDOV CCDC43 TUBD1 TRAPPC9 TACO1 SNRNP200 RPS6KB1 RPP14 RALGAPA1 PRICKLE4 NUS1 HTD2 H4C11 FRS3 CCAR2 ABHD4
ZNRD2 TPRKB SEC23A PRORP PPP2R3C PIGU MYH7B LYRM2 KIN GSS ATP5F1C AGGF1 ZNF343 ZNF335 PIGO MRPL40 HIRA ZNF655 TSNAX FAABTP QPRT PRRC2B MRPL24 TP53I3 RPL5
PRPF18 NUP42 MIA2 GNE ECSIT ABT1 ZNF624 VIRMA IFT70A TMEM41A SOS1 SAR1B NAPB LOC112694756 COX16 ADPRS ZNF23 ZER1 TVP23B TOR4A SHPRH RPL6 NDUFA12 AP5S1 NEU4
MTX2 MMADHC H1-4 CLDND1 CFAP418 TMED2 STX7 SRSF6 RSPH3 RBBP9 GCA CYP20A1 TIMM17A RBM7 PPP4R3A EXOSC3 EIF4ENIF1 C11orf71 AHCYL1 ZNF451 ZBTB9 NDUFA8 MORN5 HUS1 GOPC
CHMP4A ADAT1 ZFP69B WDR33 TM2D1 SIRT4 SIRT1 RPRM MOCS3 DPM1 ASXL1 AHCY VPS16 TIPARP RPS3 PCNA PCED1A ZNF773 UTP23 TRMT61B PTDSS1 MTERF3 AARS2 ZNF121 TCTA
TBCD SMARCD2 RHOA PTK6 PTCD1 NDUFV1 MRPS33 GDAP1 FBXO22 DNAJC9 CPSF4 CDS2 SMG1 RPL29 NACA MED15 EAPP CLDN1 ZUP1 TOX4 RAB2B H4C2 ARL8B ANAPC10 ABCE1
PANK3 INTS1 TRMO TMEM222 THEM4 RAB11A ATP5MF-PTCD1 ATP5MF REXO5 ERI2 BLOC1S6 SNX11 PGBD2 IDH3B MTFR2 MTERF1 FBXO38 ETFDH C4orf46 PHAF1 TMEM131 STAT1 RPRD1A FAM149B1 ECD
DCAF7 PPID ZNF76 VPS13C BBS5 MORN2 DHX57
